Organism: Homo sapiens
Source: miEAA, GO Annotations indirect mature

microRNAs (19):
- hsa-miR-1229-3p
- hsa-miR-148b-3p
- hsa-miR-1825
- hsa-miR-187-3p
- hsa-miR-199a-5p
- hsa-miR-199b-5p
- hsa-miR-26a-5p
- hsa-miR-302c-3p
- hsa-miR-3121-3p
- hsa-miR-3164
- hsa-miR-324-3p
- hsa-miR-4474-5p
- hsa-miR-4477a
- hsa-miR-520f-3p
- hsa-miR-5586-5p
- hsa-miR-577
- hsa-miR-6083
- hsa-miR-6820-3p
- hsa-miR-99a-5p

microRNA set: meiotic spindle organization (GO:0000212)
